anterior spiracle primordium
Drosophila melanogaster, FlyBase phenotype annotations (phenotypic class, or the anatomical structure affected)

Primordium of the anterior spiracle of the larva. Originates in the posterior third of the lateral ectoderm of the prothoracic segment during stage 14. A group of cells that are more basophilic than those surrounding them fuse with the tracheal pit of the mesothoracic segment (tracheal metamere 1).

Identifier: FBbt:00017001
Synonyms: embryonic anterior spiracle
Parent terms: is a embryonic/larval spiracle primordium; part of late extended germ band embryo; part of dorsal closure embryo

Genes whose perturbation gives this phenotype (1):
- Pex1 (Peroxin 1): Pex1<s4868> (embryonic stage 15) PMID:21669930
